Organism: Caenorhabditis elegans
Source: WormEnrichr library GO Biological Process AutoRIF Predicted zscore
Set type: genes predicted for the term from their co-expression with genes already linked to it

Genes (200):
unc-2, ptp-3, unk-1, nlr-1, nhl-3, egl-10, egl-30, T14B1.1, mpz-1, M03C11.1, aex-3, Y71G10AR.4, F54C8.6, lin-14, dip-2, Y39G10AR.11, ikb-1, magi-1, T04C9.1, bug-1, dlg-1, toe-4, frm-3, Y64G10A.7, ajm-1,
Y97E10C.1, C14A11.2, fbxl-1, unc-13, grk-2, mig-39, hlb-1, rpi-2, Y54G2A.26, atgp-1, slo-1, miz-1, pitp-1, wdfy-3, T01E8.1, cdh-1, K05F1.6, dnbp-1, deb-1, nrx-1, nhx-4, C11E4.6, gogo-1, jip-1, bam-2,
rig-3, F32B5.6, sea-2, daf-4, pef-1, tln-1, plx-1, ncr-1, hif-1, wdr-62, rbc-1, tax-6, mef-2, zfh-2, F10G8.8, ldb-1, cfi-1, K09F5.6, F37A8.5, daf-5, ZK287.1, akap-1, unc-53, tom-1, C24A8.6,
syd-1, madd-2, F32B5.7, T13H5.1, vhp-1, sipa-1, zfp-1, unc-36, gpb-1, tbc-14, F07C6.4, kpc-1, tpa-1, egl-8, K02A6.3, unc-83, hlh-30, ckr-2, apa-2, gfrl-1, fmil-1, dys-1, F54D1.6, daf-3, unc-51,
klp-4, F28C1.3, nhr-1, W06H8.6, shn-1, hda-4, plc-1, cdh-9, pac-1, mig-38, cpna-5, let-526, daf-8, F26F12.3, unc-33, tub-2, exc-5, unc-73, lin-17, M02E1.1, lin-59, R04E5.8, C34F6.10, egl-4, lpr-2,
jmjd-3.1, nhr-88, spc-1, mnk-1, dyn-1, ttx-1, gbb-1, F25F8.1, syg-1, gid-2, F07H5.5, Y43F8C.3, zoo-1, ttyh-1, nhr-45, syx-2, mdt-15, inx-1, W03G11.4, B0198.3, F43B10.1, nhr-126, nkb-1, vab-10, kin-29,
sup-37, par-1, ptp-1, camt-1, unc-44, unc-14, jac-1, aakg-4, rig-6, unc-70, ZC443.3, F10E7.9, T28B11.1, olrn-1, frm-7, cst-2, unc-103, dgk-1, kin-2, nhr-3, C29H12.6, T28D6.4, gpa-7, rig-1, plx-2,
dep-1, egl-44, spv-1, exc-7, scd-1, F42C5.9, zag-1, pkc-1, ephx-1, jph-1, unc-9, daf-19, rgs-6, fln-2, unc-16, rpm-1, ddr-2, F22B7.1, rga-9, dlk-1, egl-19, sma-9, toca-1, jnk-1, Y97E10AR.1

Set: ncRNA catabolic process (GO:0034661)
